Organism: Caenorhabditis elegans
Source: Alliance of Genome Resources curated wild-type expression

Genes expressed here (2):
- pag-3 (Zinc finger protein GFI1 homolog pag-3): (Nematoda Life Stage, immunohistochemistry) PMID:11923211; (Nematoda Life Stage, in situ reporter) PMID:9169852
- mab-5 (Homeobox protein mab-5): (Nematoda Life Stage, immunohistochemistry) PMID:8103754

Structure: P8.aaa
post-embryonic cell of pedigree P8.aaa
Identifier: WBbt:0007268
Parent terms: is a post-embryonic cell
